Clk4
Mus musculus, miEAA, miRTarBase mature

microRNAs (5):
mmu-miR-1224-5p, mmu-miR-136-5p, mmu-miR-3063-3p, mmu-miR-327, mmu-miR-362-5p
